GO term: retinal blood vessel morphogenesis
Species: Gallus gallus
Database: Gene Ontology annotations
Description: The process whose specific outcome is the progression of a blood vessel of the retina over time, from its formation to the mature structure.
Identifier: GO:0061304
Parent terms: is a blood vessel morphogenesis; is a retina vasculature morphogenesis in camera-type eye
Aspect: biological process
Evidence codes: IEA electronic annotation

Genes annotated directly: involved in, IEA (4):
COL4A1 CYP1B1 FZD4 LRP5
